# SLC37A3

Organism: Homo sapiens
Source: Enrichr library BioPlex 2017
Set type: proteins that physically interact with the named protein or belong to its complex
Resource: http://bioplex.hms.harvard.edu/

Genes (20):
- SLC25A30 (solute carrier family 25 member 30)
- CSNK1G3 (casein kinase 1 gamma 3)
- ATP12A (ATPase H+/K+ transporting non-gastric alpha2 subunit)
- DNAJC19 (DnaJ heat shock protein family (Hsp40) member C19)
- DAAM1 (dishevelled associated activator of morphogenesis 1)
- NRAS (NRAS proto-oncogene, GTPase)
- ATRAID (all-trans retinoic acid induced differentiation factor)
- APOB (apolipoprotein B)
- CAV1 (caveolin 1)
- SLC25A46 (solute carrier family 25 member 46)
- ARL15 (ARF like GTPase 15)
- SLC5A3 (solute carrier family 5 member 3)
- HSD17B7 (hydroxysteroid 17-beta dehydrogenase 7)
- CLTCL1 (clathrin heavy chain like 1)
- RNASEL (ribonuclease L)
- CYB5R3 (cytochrome b5 reductase 3)
- NR2F2 (nuclear receptor subfamily 2 group F member 2)
- SPRYD7 (SPRY domain containing 7)
- TUBGCP2 (tubulin gamma complex component 2)
- MTX3 (metaxin 3)
